Organism: Nakaseomyces glabratus CBS 138
Source: Gene Ontology annotations
Aspect: molecular function
Evidence codes: IEA electronic annotation

Genes annotated directly (2):
- FOL3 (dihydrofolate synthase): enables, IEA
- MET7 (tetrahydrofolate synthase): enables, IEA

Further genes annotated to more specific terms (1):
CAGL0M06721g

GO term: acid-amino acid ligase activity
Catalysis of the ligation of an acid to an amino acid via a carbon-nitrogen bond, with the concomitant hydrolysis of the diphosphate bond in ATP or a similar triphosphate.
Identifier: GO:0016881
Synonyms: peptide synthase activity
Parent terms: is a ligase activity, forming carbon-nitrogen bonds
Child terms with annotated genes: tetrahydrofolylpolyglutamate synthase activity (1); phosphopantothenate--cysteine ligase activity (1)
